Compound: PD228442
Species: Homo sapiens
Database: Probes & Drugs

Targets (6):
- FTL (ferritin light chain): biochemical pActivity 4.25
- RORC (RAR related orphan receptor C): biochemical pActivity 4.75
- LMNA (lamin A/C): biochemical pActivity 4.9
- TSHR (thyroid stimulating hormone receptor): biochemical pActivity 5.5
- RAB9A (RAB9A, member RAS oncogene family): biochemical pActivity 5.8
- ALDH1A1 (aldehyde dehydrogenase 1 family member A1): biochemical pActivity 4.6
